# wortmannin TTD 00011856

Organism: Homo sapiens
Source: Enrichr library DSigDB
Set type: genes related to a drug: targets, kinase assay hits, perturbation signatures and literature links
Resource: http://tanlab.ucdenver.edu/DSigDB/DSigDBv1.0/

Genes (19):
RECQL, ABHD5, POLI, PLK3, HNF4A, TDP1, VDR, NFE2L2, MAPT, PLK2, EPAS1, IL1B, STK33, EHMT2, HSP90AA1, PLIN5, THRB, PIK3CD, PIK3CG
